complex cortical dysplasia with other brain malformations 5
Drosophila melanogaster, Alliance of Genome Resources disease annotations

A complex cortical dysplasia with other brain malformations that has material basis in autosomal dominant inheritance of heterozygous mutation in the tubulin beta 2A class IIa (TUBB2A) gene on chromosome 6p25.

Identifier: DOID:0090135
Synonyms: CDCBM5
Parent terms: is a autosomal dominant disease; is a complex cortical dysplasia with other brain malformations
Evidence codes: IEA electronic annotation

Associated genes (2):
- betaTub56D (beta-Tubulin at 56D): implicated via orthology, IEA based on TUBB2A (Hsa)
- betaTub85D (beta-Tubulin at 85D): implicated via orthology, IEA based on TUBB2A (Hsa)
